Organism: Xenopus tropicalis
Source: Alliance of Genome Resources disease annotations
Evidence codes: IEA electronic annotation

Associated genes (1):
- gmnn (geminin, DNA replication inhibitor): implicated via orthology, IEA based on GMNN (Hsa)

Disease: Meier-Gorlin syndrome 6
A Meier-Gorlin syndrome that has material basis in heterozygous mutation in the GMNN gene on chromosome 6p22.
Identifier: DOID:0080517
Synonyms: GMNN-related condition; MGORS6
Parent terms: is a autosomal dominant disease; is a Meier-Gorlin syndrome
